Organism: Canis lupus familiaris
Source: Gene Ontology annotations
Aspect: biological process
Evidence codes: IEA electronic annotation

Genes annotated directly: involved in, IEA (6):
- WRN (WRN RecQ like helicase)
- DCUN1D3 (defective in cullin neddylation 1 domain containing 3)
- MAP3K4 (mitogen-activated protein kinase kinase kinase 4)
- YY1 (YY1 transcription factor)
- POLH (DNA polymerase eta)
- BCL3 (BCL3 transcription coactivator)

GO term: response to UV-C
Any process that results in a change in state or activity of a cell or an organism (in terms of movement, secretion, enzyme production, gene expression, etc.) as a result of a UV-C radiation stimulus. UV-C radiation (UV-C light) spans the wavelengths 100 to 280 nm.
Identifier: GO:0010225
Synonyms: response to germicidal ultraviolet light stimulus; response to germicidal ultraviolet radiation stimulus; response to shortwave ultraviolet light stimulus; response to shortwave ultraviolet radiation stimulus; response to UV-C light stimulus; response to UV-C radiation stimulus
Parent terms: is a response to UV
